GO term: negative regulation of tubulin deacetylation
Species: Bos taurus
Database: Gene Ontology annotations
Description: Any process that stops, prevents or reduces the frequency, rate or extent of tubulin deacetylation.
Identifier: GO:1904428
Synonyms: down regulation of tubulin deacetylation; down-regulation of tubulin deacetylation; downregulation of tubulin deacetylation
Parent terms: is a negative regulation of protein modification process; is a regulation of tubulin deacetylation
Regulates: negatively regulates tubulin deacetylation
Aspect: biological process
Evidence codes: ISS sequence or structural similarity

Genes annotated directly (1):
- TPPP (tubulin polymerization promoting protein): involved in, ISS
